# Extracellular core region of desmosome

Organism: Homo sapiens
Source: Enrichr library Jensen COMPARTMENTS
Set type: proteins located in a subcellular compartment
Resource: http://compartments.jensenlab.org/

Genes (10):
DSP SPINK5 CDSN KLK4 DNM2 PRSS3 HLA-C JUP KRT74 ST14
